Pathway: G2/M DNA damage checkpoint pathway
Species: Homo sapiens
Database: Rat Genome Database Pathway Ontology annotations
Description: The G2/M checkpoint pathways assure the genome is replicated only once per cell cycle. The checkpoints control for damaged and un-replicated DNA. Various DNA damage checkpoints lead to inhibition of the cyclin-dependent kinases that regulate the next cell cycle point.
Identifier: PW:0000384
Parent terms: is a G2/M checkpoint pathway
Evidence codes: IEA electronic annotation; IMP mutant phenotype; ISO sequence orthology

Genes annotated directly (4):
- CCNB1 (cyclin B1): IEA
- CDK1 (cyclin dependent kinase 1): IEA
- CHEK1 (checkpoint kinase 1): ISO PMID:11278490
- TREX1 (three prime repair exonuclease 1): IMP PMID:11721054
